microRNA set: UQCR11
Species: Homo sapiens
Database: miEAA, NPInter mature

microRNAs (24):
hsa-miR-125a-3p hsa-miR-10b-3p hsa-miR-339-5p hsa-miR-30b-3p hsa-miR-622 hsa-miR-486-3p hsa-miR-3681-3p hsa-miR-431-5p hsa-miR-761 hsa-miR-3188 hsa-miR-593-3p hsa-miR-4269 hsa-miR-2278 hsa-miR-544b hsa-miR-615-3p hsa-miR-10a-3p hsa-miR-4274 hsa-miR-1299 hsa-miR-214-3p hsa-miR-645 hsa-miR-106b-3p hsa-miR-3179 hsa-miR-943 hsa-miR-379-3p
